Organism: Homo sapiens
Source: miEAA, NPInter mature

microRNAs (43):
hsa-miR-100-5p hsa-miR-105-3p hsa-miR-1283 hsa-miR-1305 hsa-miR-138-2-3p hsa-miR-149-3p hsa-miR-187-3p hsa-miR-193b-3p hsa-miR-205-3p hsa-miR-212-5p hsa-miR-216a-3p hsa-miR-218-1-3p hsa-miR-3064-3p hsa-miR-3140-3p hsa-miR-3145-3p hsa-miR-3184-5p hsa-miR-324-3p hsa-miR-326 hsa-miR-328-3p hsa-miR-330-3p hsa-miR-370-3p hsa-miR-423-3p hsa-miR-423-5p hsa-miR-4291 hsa-miR-455-3p
hsa-miR-498-5p hsa-miR-513b-5p hsa-miR-513c-5p hsa-miR-520c-3p hsa-miR-526b-3p hsa-miR-542-3p hsa-miR-548d-3p hsa-miR-548x-3p hsa-miR-552-3p hsa-miR-570-3p hsa-miR-590-3p hsa-miR-646 hsa-miR-6504-3p hsa-miR-663b hsa-miR-665 hsa-miR-6866-3p hsa-miR-874-3p hsa-miR-944

microRNA set: ODC1
